negative regulation of hematopoietic stem cell differentiation
Danio rerio, Gene Ontology annotations

Any process that stops, prevents or reduces the frequency, rate or extent of hematopoietic stem cell differentiation.

Identifier: GO:1902037
Synonyms: down regulation of haematopoietic stem cell differentiation; down regulation of haemopoietic stem cell differentiation; down regulation of hematopoietic stem cell differentiation; down regulation of hemopoietic stem cell differentiation; down-regulation of haematopoietic stem cell differentiation; down-regulation of haemopoietic stem cell differentiation
Parent terms: is a negative regulation of hematopoietic progenitor cell differentiation; is a regulation of hematopoietic stem cell differentiation; is a negative regulation of stem cell differentiation
Regulates: negatively regulates hematopoietic stem cell differentiation
Aspect: biological process
Evidence codes: IGI genetic interaction

Genes annotated directly (1):
- irf7 (interferon regulatory factor 7): acts upstream of or within, IGI with ZFIN:ZDB-MRPHLNO-141229-2, ZFIN:ZDB-MRPHLNO-150804-5 PMID:24165894
